Disease: mitochondrial trifunctional protein deficiency 2
Species: Caenorhabditis elegans
Database: Alliance of Genome Resources disease annotations
Description: A mitochondrial trifunctional protein deficiency that has material basis in homozygous or compound heterozygous mutation in the HADHB gene the beta subunit of the mitochondrial trifunctional protein, on chromosome 2p23.3.
Identifier: DOID:0060999
Synonyms: MTPD2; trifunctional protein deficiency, type 2
Parent terms: is a mitochondrial trifunctional protein deficiency
Evidence codes: IEA electronic annotation

Associated genes (1):
- hadb-1 (putative 3-ketoacyl-CoA thiolase): implicated via orthology, IEA based on HADHB (Hsa)
